# USP19

Organism: Homo sapiens
Source: miEAA, NPInter mature

microRNAs (3):
- hsa-miR-186-3p
- hsa-miR-183-3p
- hsa-miR-615-3p
